Organism: Homo sapiens
Source: miEAA, miRPathDB GO Biological process mature

microRNAs (5):
- hsa-miR-26a-5p
- hsa-miR-424-3p
- hsa-miR-146b-5p
- hsa-miR-548ad-3p
- hsa-miR-146a-5p

microRNA set: macromolecule glycosylation
